Organism: Homo sapiens
Source: Harmonizome dataset GeneRIF Biological Term Annotations
Set type: biological term
Association: gene-biological term associations from literature-supported statements describing functions of genes
Measurement: association by literature curation

Genes (162):
APOA1, SORT1, CCL20, IL6, WNT3A, TRIB3, PIK3R1, STIM1, WNT5B, AKR1B1, LIPG, ENPP2, KLF5, DNER, HBEGF, EBF1, RHOQ, CD40, RELA, SLC2A4, DYSF, SERPINE1, PTEN, C1QTNF3, SPP1,
AEBP1, IGF1, TXN, ADORA2B, ESR2, MIR378A, SCTR, LIPE, LEP, MAF, CES1, LTB4R, OPA1, IGF2, TRPC5, SERPINF1, LRRC8C, CBY1, APOE, ADORA1, KLF15, RETN, TNF, RARRES2, HSD11B1,
FBXW7, PNPLA3, C3, SNCG, MIR21, RAPGEF3, GHRL, FABP4, GLMN, NOD2, CYP27A1, APOC1, WWTR1, ADM, ADIG, MMP7, TSHR, LMNA, LPIN2, PKIG, CYP19A1, CCN2, FASN, LTF, NPC2,
TMEM18, PRKACA, TGFB1, KLF11, SMAD3, NCOA3, MIR145, C5AR2, CREB1, LRP1, NFKB1, AKT1, GCG, PAX3, INSIG2, GIPR, VEGFA, CEBPB, TP53, NOD1, CCL5, CASR, UCP1, CCAR2, PPARG,
DGAT1, PHB1, PNPLA2, HMOX1, MAP2K4, DPP4, TXN2, ZNHIT3, KLF4, STEAP4, REPIN1, MIR26A2, MAPK8, MLN, PPARA, MIR26B, TRPC1, PRL, MAPK14, BDNF, LIF, SYAP1, MAP3K5, HCAR3, FGF21,
CCL2, ADIPOQ, EPOR, APP, NOX4, NOC3L, CD36, AKT2, CAV1, NCOA2, AGT, SREBF1, AQP10, CRTC3, MTCH2, FOS, PLIN2, LPL, GHR, RAB4B, KHDRBS1, CRTC2, NR1D1, MIR210, CEBPA,
ZFPM2, NEGR1, CIDEC, CLMP, ADIRF, MIR26A1, PTGS2, ATF3, CTSK, LPIN1, ESR1, FFAR3

Set: adipocyte
One of the fat-laden cells making up adipose tissue. (BRENDA Tissue and Enzyme Source Ontology, BTO_0000443)
